Relations of Homo sapiens BCL3 in MSigDB transcription factor motif sets, through Pathway Commons

BCL3 has its expression controlled by ETS2; GTF3A; NFE2; NR1H3; REL; RELA; RXRB; SF1; SP1; SP3; TFAP2A; TFAP2C; ZIC3.